Organism: Homo sapiens
Source: Harmonizome dataset GeneSigDB Published Gene Signatures
Set type: PubMedID
Association: gene-PubMedID associations by PubMedID of publication reporting gene signature
Measurement: association by data aggregation

Genes (7):
- LCORL (ligand dependent nuclear receptor corepressor like)
- ANXA4 (annexin A4)
- PKNOX1 (PBX/knotted 1 homeobox 1)
- NEIL3 (nei like DNA glycosylase 3)
- E2F7 (E2F transcription factor 7)
- EYA1 (EYA transcriptional coactivator and phosphatase 1)
- GCNT2 (glucosaminyl (N-acetyl) transferase 2 (I blood group))

Set: 18397756-TableS3c
Study: PMID:18397756
Link: http://genesigdb.org/genesigdb/signaturedetail.jsp?signatureId=18397756-TableS3c
